# PML body organization

Organism: Rattus norvegicus
Source: Gene Ontology annotations
Aspect: biological process
Evidence codes: IEA electronic annotation; IMP mutant phenotype; ISO sequence orthology; ISS sequence or structural similarity

A process that is carried out at the cellular level which results in the assembly, arrangement of constituent parts, or disassembly of PML bodies, a class of nuclear body; they react against SP100 auto-antibodies (PML = promyelocytic leukemia).

Genes annotated directly (6):
- Serbp1 (Serpine1 mRNA binding protein 1): involved in, ISS; ISO
- Habp4 (hyaluronan binding protein 4): involved in, ISS; IEA; ISO
- Sumo1 (small ubiquitin-like modifier 1): acts upstream of or within, ISO
- Ets1 (ETS proto-oncogene 1, transcription factor): involved in, ISO
- Daxx (death-domain associated protein): involved in, IMP PMID:17289031
- Pml (PML nuclear body scaffold): acts upstream of or within, ISO | involved in, IMP PMID:17289031; IEA; ISO

Identifier: GO:0030578
Synonyms: PML body organisation
Parent terms: is a nuclear body organization
